Disease: Spinal Neoplasms
Species: Homo sapiens
Database: DisGeNET, all sources
UMLS: C0037939
Class: Neoplastic Process

Score below 0.1, mostly text-mined (14):
- ARSA (arylsulfatase A)
- BMP2 (bone morphogenetic protein 2)
- CSF2 (colony stimulating factor 2)
- FOXG1 (forkhead box G1)
- GFAP (glial fibrillary acidic protein)
- LAMC2 (laminin subunit gamma 2)
- MDM4 (MDM4 regulator of p53)
- ABCC1 (ATP binding cassette subfamily C member 1 (ABCC1 blood group))
- MSH3 (mutS homolog 3)
- PDGFB (platelet derived growth factor subunit B)
- SMUG1 (single-strand-selective monofunctional uracil-DNA glycosylase 1)
- PLA2G15 (phospholipase A2 group XV)
- ACSS2 (acyl-CoA synthetase short chain family member 2)
- ACCS (1-aminocyclopropane-1-carboxylate synthase homolog (inactive))
